Organism: Mus musculus
Source: RegNetwork

Targets (37):
Hdac3 Gcg Junb Smarca4 Stat1 Hdac2 Areg Irs2 Il6 Jun Crtc3 Eif2ak2 Pck1 Ccnd1 Prkaca Crtc1 LOC100047997 Ezh2 Vegfa Trp53 Tle1 Fn1 Crtc2 Nfe2l2 Hdac1
Wnt7b Ccna2 Prkacb Bmp10 Klf6 Mmp2 Fgf2 Prkx Hsf1 Ddit3 Ndrg1 Ngf

Regulator: Atf3 (activating transcription factor 3)
